Organism: Caenorhabditis elegans
Source: WormEnrichr library GO Biological Process AutoRIF
Set type: genes linked to the term through PubMed papers that mention both

Genes (29):
- npr-17 (putative G-protein coupled receptor C06G4.5)
- mdf-2 (HORMA domain-containing protein;Mitotic spindle assembly checkpoint protein MAD2A)
- lev-10 (CUB domain-containing protein)
- nmr-2 (Ionotropic glutamate receptor C-terminal domain-containing protein;PBPe domain-containing protein)
- arrd-17 (Arrestin domain-containing protein 17)
- ubc-18 (Ubiquitin-conjugating enzyme E2 ubc-18)
- mgl-1 (G-protein coupled receptors family 3 profile domain-containing protein;putative metabotropic glutamate receptor mgl-1)
- lig-4 (DNA ligase IV)
- skn-1 (BZIP domain-containing protein;Protein skinhead-1)
- gpa-5 (Guanine nucleotide-binding protein alpha-5 subunit)
- mgl-2 (G-protein coupled receptors family 3 profile domain-containing protein)
- daf-18 (Phosphatidylinositol 3,4,5-trisphosphate 3-phosphatase and dual-specificity protein phosphatase daf-18)
- glr-1 (Glutamate receptor 1)
- tiar-2 (RRM domain-containing protein)
- mdt-15 (Mediator of RNA polymerase II transcription subunit 15)
- hsf-1 (Heat shock transcription factor hsf-1)
- tax-6 (Serine/threonine-protein phosphatase 2B catalytic subunit)
- alh-6 (Aldehyde dehydrogenase domain-containing protein;L-glutamate gamma-semialdehyde dehydrogenase)
- gpb-2 (Guanine nucleotide-binding protein subunit beta-2)
- ubc-20 (UBC core domain-containing protein)
- ubc-22 (UBiquitin Conjugating enzyme)
- eat-5 (Innexin eat-5)
- nmr-1 (LITAF domain-containing protein)
- chn-1 (E3 ubiquitin-protein ligase CHIP)
- daf-16 (Forkhead box protein O)
- avr-15 (Ig-like domain-containing protein;Neurotransmitter-gated ion-channel transmembrane domain-containing protein)
- nlp-24 (Neuropeptide-Like Protein)
- mdf-1 (uncharacterized protein)
- sra-13 (Serpentine receptor class alpha-13)

Set: cellular response to amino acid starvation (GO:0034198)
